Organism: Xenopus tropicalis
Source: Gene Ontology annotations
Aspect: biological process
Evidence codes: ISS sequence or structural similarity

Genes annotated directly (1):
- dcaf13 (DDB1 and CUL4 associated factor 13): acts upstream of or within, ISS

GO term: oocyte growth
The developmental growth process in which an oocyte irreversibly increases in size over time by accretion and biosynthetic production of matter similar to that already present.
Identifier: GO:0001555
Parent terms: is a developmental process involved in reproduction; is a developmental cell growth; part of oocyte development
